intracellular glucose homeostasis
Candida dubliniensis CD36, Gene Ontology annotations

A homeostatic process involved in the maintenance of a steady state level of glucose within a cell.

Identifier: GO:0001678
Synonyms: cell glucose homeostasis; cellular glucose homeostasis
Parent terms: is a glucose homeostasis; is a intracellular chemical homeostasis
Child terms with annotated genes: cellular response to glucose stimulus (4)
Aspect: biological process
Evidence codes: IEA electronic annotation

Genes annotated directly: acts upstream of or within, IEA (4):
GLK1, HXK2, GLK4, HXK1

Further genes annotated to more specific terms (4):
CYR1, GPA2, SRV2, TPK2
